small salivary gland
Mus musculus, Mouse Genome Informatics, Mammalian Phenotype annotations of single-gene genotypes

reduced size of the saliva-secreting glands of the oral cavity

Identifier: MP:0000618
Synonyms: decreased salivary gland size
Parent terms: is a abnormal salivary gland morphology

Genes whose perturbation gives this phenotype (5):
- Fgf10 (fibroblast growth factor 10): Fgf10<tm1Wss>/Fgf10<+> PMID:26321752
- Hycc1 (hyccin PI4KA lipid kinase complex subunit 1): Hycc1<em1(IMPC)Ccpcz>/Hycc1<em1(IMPC)Ccpcz>
- Kiss1 (KiSS-1 metastasis-suppressor): Kiss1<tm1Coll>/Kiss1<tm1Coll> PMID:17563351
- Nkx3-1 (NK3 homeobox 1): Nkx3-1<tm1Hha>/Nkx3-1<tm1Hha> PMID:10906459
- Psph (phosphoserine phosphatase): Psph<tm1a(EUCOMM)Hmgu>/Psph<tm1a(EUCOMM)Hmgu>
